Organism: Homo sapiens
Source: Harmonizome dataset PFOCR Pathway Figure Associations 2024
Set type: pathway
Association: protein-pathway associations extracted from figures in published literature
Measurement: association by literature curation

Genes (18):
- ATR (ATR checkpoint kinase)
- TRPC4 (transient receptor potential cation channel subfamily C member 4)
- PTK7 (protein tyrosine kinase 7 (inactive))
- EEF2K (eukaryotic elongation factor 2 kinase)
- APOA4 (apolipoprotein A4)
- GNRHR (gonadotropin releasing hormone receptor)
- RAN (RAN, member RAS oncogene family)
- MYLK2 (myosin light chain kinase 2)
- APC (APC regulator of Wnt signaling pathway)
- DGKB (diacylglycerol kinase beta)
- RPL31 (ribosomal protein L31)
- PTGDS (prostaglandin D2 synthase)
- DGKZ (diacylglycerol kinase zeta)
- HNF4A (hepatocyte nuclear factor 4 alpha)
- FRK (fyn related Src family tyrosine kinase)
- PRPS1 (phosphoribosyl pyrophosphate synthetase 1)
- PEX26 (peroxisomal biogenesis factor 26)
- PKIB (cAMP-dependent protein kinase inhibitor beta)

Set: PMC3012138__F3
A network of hits highly enriched in cell cycle-related genes (Pathway Figure Optical Character Recognition, )
Study: PMC3012138
Link: https://pfocr.wikipathways.org/figures/PMC3012138__F3.html
